Organism: Canis lupus familiaris
Source: Gene Ontology annotations
Aspect: molecular function
Evidence codes: IBA biological aspect of ancestor; IEA electronic annotation

Genes annotated directly (1):
- CASD1 (CAS1 domain containing 1): enables, IBA; IEA

GO term: N-acetylneuraminate 9-O-acetyltransferase activity
Catalysis of the reaction: CMP-N-acetyl-beta-neuraminate + acetyl-CoA = CMP-N-acetyl-9-O-acetyl-beta-neuraminate + CoA.
Identifier: GO:0047186
Synonyms: N-acetylneuraminate 7-O(or 9-O)-acetyltransferase activity
Parent terms: is a O-acetyltransferase activity
